Structure: dura mater
Species: Mus musculus
Database: Alliance of Genome Resources curated wild-type expression
Identifier: EMAPA:32664
Parent terms: part of meninges
Child terms with annotated genes: spinal cord dura mater (5); brain dura mater (25)
Aspect: anatomical structure

Genes expressed here (4):
- Ccn3 (cellular communication network factor 3): (TS22, RNA in situ) PMID:34321999
- Col23a1 (collagen, type XXIII, alpha 1): (TS22, RNA in situ) PMID:16728390
- Kmt2d (lysine (K)-specific methyltransferase 2D): (TS23, RNA in situ) PMID:31228576; (TS26, RNA in situ) PMID:31228576
- Tnn (tenascin N): (TS28, RNA in situ) PMID:19489959

Further genes annotated to more specific terms (27):
Frem1, Slc4a10, Bmp4, Gpx7, Esrra, Twist1, Efnb2, Gjb2, Six1, Foxc2, Bmp3, Nell1, Tgfbi, Bmp2, Fasl, Ephb2, Zfp354c, Cxcl12, Odr4, Cemip, Ric8a, Fas, Bmp5, Gja1, Bmp6,
Fgfr1, Nppc
